Organism: Drosophila melanogaster
Source: GTRD 18.06
Method: at least one ChIP-seq meta-cluster of the factor in the promoter, -1000 to +100 bp from the transcription start site

Bound genes (271):
Acsf2, alc, Alg3, alien, alphaCOP, AP-1gamma, aralar1, asRNA:CR45481, asRNA:CR45928, bbg, bbx, Boot, brat, bves, CenG1A, CG10165, CG10413, CG10747, CG11180, CG11309, CG12194, CG12299, CG12316, CG1275, CG12929,
CG12935, CG13185, CG13390, CG13501, CG13896, CG13919, CG13921, CG14100, CG14352, CG14434, CG14610, CG14762, CG14965, CG14968, CG15120, CG15390, CG1607, CG17294, CG17778, CG17896, CG1792, CG17982, CG1827, CG18549, CG18622,
CG18661, CG1888, CG2656, CG2811, CG2993, CG3009, CG31789, CG32075, CG32176, CG33792, CG34126, CG3437, CG3552, CG3588, CG3609, CG3698, CG42699, CG43293, CG43658, CG44286, CG4496, CG45101, CG4586, CG4829, CG5098,
CG5335, CG5611, CG5757, CG5815, CG5973, CG6345, CG6428, CG6785, CG6966, CG7006, CG7632, CG7694, CG7841, CG7943, CG8079, CG8132, CG8188, CG8320, CG8353, CG8360, CG8372, CG8788, CG8892, CG9399, CG9992,
CHMP2B, chn, cm, Coq4, cpo, cuff, Cyp6u1, D19B, Daxx, dnc, Dph4, DUBAI, Dus2, EDTP, eIF2Bbeta, eIF6, Elp5, EMC6, Eno, Ent2, FAM21, FBgn0028336, FBgn0033356, FBgn0053199, Fbxl4,
Fem-1, Fkbp14, fok, fray, frc, Gapdh2, GatA, gb, gish, goe, Gprk2, gro, GstE13, Hexo2, Hmt4-20, hpo, Hr96, Hs2st, Hsp27, Hsp83, Ip6k, jp, l(1)G0320, l(2)gd1, larp,
Lk6, lncRNA:CR30055, lncRNA:CR31044, lncRNA:CR31840, lncRNA:CR42794, lncRNA:CR43650, lncRNA:CR44339, lncRNA:CR44619, lncRNA:CR44810, lncRNA:CR45463, lncRNA:CR45643, Lon, magu, MAPk-Ak2, mars, MFS10, mir-4981, mir-8, Mnat9, moody, mrj, mRpL41, mRpS23, Msp300, Mtl,
mtSSB, muskelin, NaCP60E, Nct, ND-ASHI, Nelf-E, Nup37, p53, P5cr, PAPLA1, par-6, Pex11ab, ph-p, Phs, Phyhd1, pico, PIG-F, pigs, PNPase, Polr2F, prage, Ptpmeg2, px, Pyroxd1, Rab3GAP1,
RanGAP, Rbsn-5, Rcd2, rdgC, Regnase-1, Reps, REPTOR, Ripalpha, RluA-1, RpL13A, RpL14, RpL23A, RpL31, RpL32, RpL34b, RpL37A, RpL41, RpL7, RpLP2, RpS27, RpS28b, RpS4, Rrp40, Rtnl1, Sec61alpha,
Setd3, sgll, Sin3A, Sk2, SkpA, sloth1, sloth2, snoRNA:Me28S-A982a, snoRNA:Me28S-G3255a, snoRNA:Me28S-U2134a, snoRNA:Me28S-U2134b, snoRNA:Or-aca5, snoRNA:Psi28S-2949, snoRNA:Psi28S-3327a, snoRNA:U49:66Da, snoRNA:U49:66Db, snRNA:U6:96Ac, Sox14, sp3, Spec2, Sry-delta, Stt3A, SuUR, swa, tank,
Tcs5, Ten-a, Tmem18, Tob, Toll-7, Tom7, Top1, TRAM, Trmt6, tRNA:Met-CAT-1-2, Try29F, tzn, Ufsp1, Ugalt, Uhg4, Vha100-2, Vha16-5, Vinc, Z600, zf30C, ZnT63C

Factor: CG12744 (uncharacterized protein)
